Transcription factor: Max (Max protein)
Species: Mus musculus
Database: DoRothEA
Confidence scale: A (highest, curated) to E (lowest, predicted from motifs or co-expression)

Confidence C, negative mode of regulation (1):
Nprl3

Confidence C, positive mode of regulation (52):
Ablim2, Acot7, Agap3, Agpat3, Ankrd13b, Ap3d1, Arhgef3, Auts2, Cast, Ccdc88c, Ccnd1, Cdk6, Creb5, Ctbp2, Cuedc1, Cyth1, D5Ertd579e, Dnm2, Evl, Fhl2, Gramd4, Gsn, Insr, Jade2, Kdm4b,
Klc1, Ksr1, Lmna, Nfatc2, Nol4l, Nrxn2, Odc1, Pcbp1, Pfkfb3, Phc2, Pla2g6, Plec, Ppp2r2c, Prkcz, Rap1gap2, Rgs3, Rps6ka2, Serf2, Sh3kbp1, Sh3tc1, Smad3, Smg6, Stat3, Stxbp1, Tbcd,
Tspan18, Vgll4
